Disease: developmental and epileptic encephalopathy 69
Species: Homo sapiens
Database: Rat Genome Database disease ontology annotations
Description: A developmental and epileptic encephalopathy characterized by early-onset refractory seizures, hypotonia, and profoundly impaired development that has material basis in heterozygous mutation in the CACNA1E gene on chromosome 1q25.3.
Identifier: DOID:0112205
Synonyms: CACNA1E-RELATED CONDITION; DEE69; early infantile epileptic encephalopathy 69; EIEE69
Parent terms: is a early infantile epileptic encephalopathy; is a autosomal dominant disease; is a developmental and epileptic encephalopathy
Evidence codes: IAGP association of genotype and phenotype

Genes annotated directly (1):
- CACNA1E (calcium voltage-gated channel subunit alpha1 E): IAGP from ClinVar; IAGP from OMIM; IAGP from ClinVar PMID:16199547; 6 more
